Gene set: GOMF_UBIQUITIN_PROTEIN_TRANSFERASE_ACTIVATOR_ACTIVITY
Species: Mus musculus
Database: MSigDB 2026.2.Mm, GO molecular function
Description: ubiquitin-protein transferase activator activity
Exact source: GO:0097027

Members (19):
Fzr1, Rbck1, Pex12, Ube2n, Cbx8, Ring1, Cdkn1b, Entrep1, Btrc, Ube2l3, Cdc20, Fbxw7, Trib3, Bmi1, Pin1rt1, Pten, Cdc20b, Pin1, Skp1
